BCL6B (BCL6B transcription repressor)
Homo sapiens, ChEA3 tissue library, pancreas

Content: genes co-expressed with the factor in samples of this tissue

Co-expressed genes (300):
ERG, GIMAP6, CCL14, GIMAP5, C1orf115, FAM107A, GIMAP8, LCP2, GIMAP4, C19orf38, GYPC, CYRIA, PPP1R16B, TRAK2, ARHGEF6, ABI3, GIMAP7, GZMH, NKG7, GIMAP1, ZEB1, GZMA, GVINP1, SASH3, LILRA1,
TBX21, FGFBP2, APBB1IP, ZNF366, ZEB2, AC079325.6, GYPA, AIF1, GZMB, CALHM6, ARHGAP25, CA1, PIK3CG, CX3CR1, SIGLEC9, FABP4, TFEC, IKZF1, CYTIP, EVI2B, HCK, PIK3R5, SPTA1, ZNF831, AC013264.1,
CD52, DOCK2, SLA, PRKCH, PREX2, TYROBP, RASSF2, PHOSPHO1, GNLY, MEOX2, FCGR3A, H2BC14, CD48, C1orf162, GIMAP2, MBNL3, FGR, KLF1, H4C13, PLEK, FYB1, AL078584.1, CST7, IFIT1B, MPEG1,
SNX20, RCSD1, CLECL1, CD2, KLRC4-KLRK1, HCLS1, CYBB, LSP1, HBA2, TIPE2, JCAD, KLRB1, CD244, CD53, MEF2C, IRF8, PRF1, ARHGAP31, THEMIS, MBD2, CEACAM21, TRAT1, STK17B, IL16, TAGAP,
BPGM, CASP1, BCL2, DOCK8, JAML, LRRK2, TNFSF8, EPB41, PTPN22, HECA, NHSL2, S100A9, GPR174, RASSF3, TASL, PALM2AKAP2, GNA14, ZNF75A, PRKCQ, FLI1, LCP1, UBASH3A, TMEM71, HBM, MYCT1,
TRAC, MNDA, SIGLEC7, NCKAP1L, H2AC16, H2AC14, LPL, AHSP, CLEC10A, P2RY13, LYN, HBB, MKRN1, IPCEF1, TNMD, RAB8B, SHE, GIT2, EPB42, NIN, SIGLEC17P, PTPRCAP, APOL3, WIPF1, NCF2,
BCL11B, SP140, WAS, S100A12, SMAP2, BIN2, NCF4, GNGT2, GMFG, FHDC1, H2AC8, STX11, MYO1G, H4C6, ECSCR, LRCH1, FGL2, SH2D1A, HSPA12B, SKAP1, MOB3A, TRIM10, STAP1, PRKCB, LY86,
SPI1, FCRL6, S100A8, CD86, TRGC2, NFATC2, STK10, AQP9, H3C11, PREX1, PALMD, RP11-686D22.10, ALAS2, TNF, DNASE1L3, PIP4K2A, DCAF12, FAM13B, DOK2, XXBAC-BCX360G3.2, XXBAC-BPG554J19.2, HBA1, CELF2, CD300A, RP11-206L10.8,
TRAF3IP3, GBP5, S1PR1, RIPOR2, ARHGDIB, CD34, GAPT, FASLG, SNCA, CCR5, LILRA4, IRF2, FPR1, TRGV8, HBD, ANO2, DOCK10, FMO2, BCL2A1, CCL4, GYPB, AKNA, CARD6, TPO, IRAG2,
BTK, CCDC69, FLACC1, GPSM3, GAB3, IL18RAP, MORC3, MYO1F, CD300LB, GPR65, CD300E, ADIPOR1, TCP11L2, CEACAM3, FCN1, CCR1, FAM78A, H1-3, ITGA4, PTPRC, CD5L, AC009950.1, EVI2A, SYK, SH2D2A,
ARHGAP9, MATK, CD3E, CD247, PCMTD1, PYHIN1, NCF1B, NRN1, MSX2P1, SAMSN1, MIER1, NHERF2, BCL2L2-PABPN1, RASGRP4, RAB8A, SPIC, TXLNB, NCF1, NFATC3, TRIM58, FPR2, SH2D3C, IL2RB, ADGRE3, NCR3,
CYFIP2, IRF4, FCGR1A, NFE2, CLIC2, MXI1, AC005086.3, RASSF5, TXK, MSN, ANP32B, OR2W3, MEFV, LYL1, SLAMF6, LRRC25, RP11-849F2.7, L3MBTL3, CDYL, SLAMF7, FNBP1, IRAK3, PROK2, YY1AP1, HBG2
